Relations of Saccharomyces cerevisiae NDC80 in curated interaction databases, through Pathway Commons

NDC80 interacts with CCR4 (BioGRID) [PMID 29158339]; CCT3 (BioGRID) [PMID 18511909]; CNN1 (BioGRID) [PMID 22561346]; COG2 (IntAct/BioGRID) [PMID 18719252]; DAD1 (IntAct/BioGRID) [PMID 12925767]; DMC1 (BioGRID) [PMID 9335591]; DSN1 (IntAct/BioGRID) [PMID 14565975, 21107429, 22521787, 23334295, 23589891, 23636741 and 4 more]; KNS1 (BioGRID) [PMID 17634282]; MCM6 (BioGRID) [PMID 15633294]; MED4 (IntAct/BioGRID) [PMID 18719252]; MSH5 (IntAct/BioGRID) [PMID 10688190]; NSL1 (IntAct) [PMID 23334295]; NUF2 (IntAct/BioGRID) [PMID 11087867, 11179222, 11266451, 11283351, 11782438, 14565975 and 19 more]; PEX13 (IntAct/BioGRID) [PMID 19841731]; PTK2 (BioGRID) [PMID 16319894]; SMC2 (BioGRID) [PMID 10409732]; SPC24 (IntAct/BioGRID) [PMID 9520439, 11179222, 11266451, 11782438, 11952896, 12408861 and 18 more]; SPC25 (IntAct/BioGRID) [PMID 11179222, 11266451, 11952896, 14565975, 14633972, 15809444 and 8 more]; SSA1 (IntAct/BioGRID) [PMID 19536198, 22908312]; SSA2 (IntAct/BioGRID) [PMID 16429126, 19536198, 22908312]; UBR2 (BioGRID) [PMID 23408894]; UFD1 (BioGRID) [PMID 17634282].
NDC80 is in a complex with NUF2 (IntAct) [PMID 12925767, 14681455, 15509863, 15661517]; SPC24 (IntAct) [PMID 12925767, 14681455, 15509863, 15661517]; SPC25 (IntAct) [PMID 12925767, 14681455, 15509863, 15661517].